positive regulation of T cell differentiation in thymus
Rattus norvegicus, Gene Ontology annotations

Any process that activates or increases the frequency, rate or extent of T cell differentiation in the thymus.

Identifier: GO:0033089
Synonyms: positive regulation of thymic T cell differentiation; positive regulation of thymocyte cell differentiation; positive regulation of thymocyte differentiation
Parent terms: is a regulation of T cell differentiation in thymus; is a positive regulation of T cell differentiation
Regulates: positively regulates T cell differentiation in thymus
Aspect: biological process
Evidence codes: IEA electronic annotation; ISO sequence orthology; ISS sequence or structural similarity

Genes annotated directly (5):
- Adam8 (ADAM metallopeptidase domain 8): involved in, ISO
- Ihh (Indian hedgehog signaling molecule): involved in, IEA; ISO
- Rasgrp1 (RAS guanyl releasing protein 1): involved in, ISO
- Shh (sonic hedgehog signaling molecule): involved in, ISS; ISO
- Vnn1 (vanin 1): involved in, IEA; ISO

Genes annotated directly: acts upstream of or within, ISO (4):
Ada, Egr3, Il2rg, Il7r
